Factor: CRY1 (cryptochrome circadian regulator 1)
Species: Homo sapiens
Database: ChIP-Atlas target genes
Method: ChIP-seq peaks within 1 kb of the transcription start site, averaged over public experiments; at most 1,000 genes are listed

Genes ranked by mean peak score (1000):
MTRNR2L2, MTRNR2L8, RALGDS, INAFM2, SNX15, EXD1, CHP1, CRY2, CRY1, PER2, TEF, NR1D2, NKIRAS1, RORC, PER3, NR6A1, KIF1C, INCA1, EIF5A2, BHLHE40, TMEM80, DEAF1, GTF3A, MTHFD1L, CAMKK1,
CIART, NOL8, CENPP, ATXN2, TMEM185B, ERRFI1, TRAPPC6A, BLOC1S3, CLN6, SURF4, CELSR2, SLC25A10, PIGW, MYO19, GGA2, OSBPL1A, LAMTOR4, COL26A1, HPS1, ZNF687, PC, FAM89B, CIPC, HERC3, REEP4,
LRRC56, GGA1, SEPHS1, KLF9, MAL2, HAGHL, TXNIP, PPAT, PAICS, GBE1, PCMTD2, PPFIBP2, WDR81, MICAL2, TET3, NR1D1, VASP, EPOP, RRP9, PARP3, ADSL, OSGIN1, EPM2A, YPEL5, HIF1A,
SSBP4, TMEM114, GLO1, COX14, MARCHF8, PITPNA, EN2, ESYT1, FOXRED2, DERL3, GCDH, PLD6, EPB41L5, SYNE2, TJP2, GYG1, CCDC78, SACK1F, RAB3IL1, SLC7A8, DBP, KLF11, CDK5R1, ZNF692, L3HYPDH,
JKAMP, ZDHHC23, PGP, GET4, ZNF239, EFCAB14, PUS7, PINX1, ZNRF2, AGAP11, NPM1, SMYD2, SLC12A9, USP36, PLEKHF2, PHKG2, FAM117B, ANAPC4, PIP4P1, HSPBAP1, THNSL1, HLF, FJX1, OSBPL2, SHLD2,
GLUD1, POLR1D, LNX2, ANKRD12, UNKL, HSF1, BOP1, SLC20A1, ASH2L, HPS5, GTF2H1, SCN5A, RGS9BP, ANKRD27, SNAI1, SLC25A13, PMS2, AIMP2, POLD2, CCDC88C, DUSP7, CREBRF, AVPI1, STK35, CEP63,
ANAPC13, TBCEL-TECTA, TBCEL, SHTN1, WDSUB1, USP17L5, USP17L30, USP17L29, USP17L28, USP17L27, USP17L26, USP17L25, USP17L24, DFFA, MAP2K3, SLC49A4, DCAF4, HNRNPF, PKN1, RHEBL1, LAMC1, HCFC2, GLT8D2, DGAT2, MEX3D,
RAD9A, EPB41L4B, PAK4, RFESD, GLS, ICAM5, EGR2, EMC2, ARC, HES6, RNH1, PLEKHG2, CYB561, IFRD2, HBP1, STAG3, GPC2, MPP2, COPRS, PDE4A, SLC29A1, PDK1, GAPDH, ZNF44, HSPB1,
RMC1, CLN8, SNN, LRP2BP, ANKRD37, CCDC85B, DACT3, UBR5, NUCLEOLIN, SHMT2, STK40, ZNF783, DUSP28, ANKMY1, SLC2A8, PRMT1, LGR6, PIP4P2, SNAP29, PI4KA, ZNF771, MACROD1, HOOK2, SOX12, MTUS1,
M6PR, KLRG1, CAD, ANKRD28, YPEL1, GOLIM4, NME2, RNF128, WDR38, KISS1, TFDP1, TAF9, RAD17, AK6, TAF4B, POLB, C10orf95, ZNRF3, RNF157, ARRDC4, LSM14B, RSAD1, REX1BD, SPG21, LRFN2,
LFNG, ANKRD40CL, SLC30A1, ZNF331, NOCT, SLC2A4, UBTD1, MMS19, IL12A, PRMT2IP, NEMP1, METTL1, EEF1AKMT3, SNX8, MRPL40, HIRA, EIF4A1, RIOK3, RASD2, CHKA, RABGAP1, NR2F2, MXD3, RELL1, FRAT2,
DUSP2, HDHD5, SLC9D1, DCUN1D2, RCAN1, CORO1B, LDLR, TAPBPL, KDELR2, UBE2QL1, SIM2, AFG3L2, IRS4, CNOT4, ETHE1, FAF1, CNPY3, LNX1, AEN, LDHA, PDIA4, MSTO1, WBP2, NREP, ENDOG,
ZNF84, RNF145, KLF16, FAM86B2, ARHGEF4, DNPH1, ZFP91, SPNS2, MET, HK2, HES1, CLCN7, ZNF628, MYO1C, STIP1, PNPLA7, LAMC3, MTHFR, DPP7, CLCN6, SGTB, PER1, NLN, RGPD2, RGPD1,
NPTN, ACOT7, TMX2, MED19, KAT5, INO80, CDK4, WNT9A, TNFRSF8, LPAR2, SLC16A1, TMEM184A, TBC1D17, PLEC, ISOC2, AKT1S1, SPOUT1, PRXL2C, JADE2, YAP1, TDRD15, REPIN1, NPEPL1, ARHGAP39, ZNF672,
XRN2, NAMPT, CD320, LRRC58, CMSS1, SYNCRIP, PUM2, MIEN1, ITPA, CNNM1, MAPK8, SRP54, GPR146, BHLHA15, TRIM8, PTPRS, LSS, CPNE7, SLC35D4, SLC39A4, PDIA5, SLC25A26, MXI1, IL17D, ESYT3,
ZZZ3, TBCB, RRAGC, POLR2I, DFFB, RASA4, GRB10, UBE2Q2, CUTA, PDP2, PDCD2L, ATOH7, ATIC, SLC33A2, GTF3C4, DDX31, DDT, LMLN, DRC9, FLCN, FAABTP, JAK1, FRMD8, AKAP1, NFIC,
CNNM2, RASA4B, KIFC1, BHLHE41, ALOXE3, TELO2, TATDN2, STK4, SOCS2, ZDHHC14, STOM, PDK2, TYW1, SBDS, KHSRP, ENO1, ABCF1, SLC35H1, RNF227, KHDRBS1, PPIF, PGBD5, HPN, TIMELESS, KRTAP2-3,
GRAMD2B, WDR89, SETDB1, PPP1R14B, ASNS, LRIG1, KRTAP2-1, TTLL12, IRS2, TSTD2, NCBP1, KDM4C, SIAH2, PRDX6, PPM1A, DDTL, CORO7-PAM16, CORO7, LRRC8B, GNPDA1, VPS8, TMEM52, SNX16, SFXN2, KRTAP2-2,
ARL3, TXNDC12, TIMM44, TEX264, SLC25A19, MNT, BTF3L4, SMAD2, SLC22A31, PPIH, PNPO, NME1-NME2, NME1, DHODH, SUGP2, ING5, ARMC6, SUMF1, PSMD14, PPP1R3D, MATR3, FAM217B, CUL4A, CDIP1, VPS26A,
IFT140, HSF2, ZNF296, PPIA, MCTP1, GEMIN7, EVL, SENP8, MYO9A, CTSF, KRTAP2-4, GMFB, GIGYF1, EXOSC5, BCKDHA, AMER1, ZSCAN2, ZNF263, PGRMC2, MBNL1, ANTKMT, ZNF124, PLEKHN1, NT5DC3, GTF2A1,
TRAF5, RRP1B, IQSEC1, HSF2BP, ZFP1, SLC16A6, NUDCD3, EEF1E1, ARSG, ANGEL1, SS18L2, SEC22C, FAM86B1, CBFA2T2, PLCG1, PDE8A, LARP1, CLDN3, ARHGEF3, ADK, CR2, AP3M1, TTLL4, TTC23, TMEM243,
NCKAP5L, LRIG3, FNIP1, ARL2, ADAMTS17, VAV2, EIF3H, DDX5, PES1, PDHB, MCM7, KRTAP9-2, FASN, CRELD1, AP4M1, SPATC1L, ODC1, HOXC13, CDCA7, NAXE, LPIN2, HSPA4, C1orf167, ATL3, ACAP2,
LTV1, GSC, GGT5, DOP1B, C3orf70, TSEN54, RARA, PLCG2, PATZ1, CTTN, CCDC86, CASKIN2, AATF, TBCE, H2BC12, DPP3, RASGEF1B, PRDM15, NT5C, MAN1B1, LPP, UBASH3B, SIRT1, NUDT14, MRPL37,
MADD, GSE1, CYB5R5, ADCK5, ADCK1, TBC1D14, SLC45A1, SLC35B2, PARD3B, LRFN4, LDHB, LARGE2, XKR9, LACTB2, TMEM116, TIMM22, RAB17, PSME3, PAQR5, ERP29, ARHGEF5, SLC35A4, POLI, NAB2, CLTC,
APBB3, ZBTB35, UNC93B1, TTF2, SLC12A7, PCCB, LYRM4, JCAD, FARS2, TCFL5, KHK, GRHPR, ZMAT3, ZC3H6, LONP1, COPS7A, CDK18, CATSPERD, AP3S1, ZFP69B, TPRA1, SORD, SCAF11, MYL12A, HGH1,
ERI1, AFAP1L1, RPS6KA4, PLK3, PIEZO1, KLF10, GPX1, ESRP2, CHSY1, ARHGAP32, ZNF653, SH2D4A, NDUFAF6, MCUR1, HEXA, FERMT1, CYTH1, CCNE2, BRI3, TCERG1, KRTAP4-12, GTF2IRD2B, ETV6, COMMD8, RAB33B,
LTBR, LPAR6, EVI5, CDV3, ADAMTSL4, ZCWPW1, TMEM86A, TMEM53, SLC39A6, SCMH1, MEPCE, MAPK12, LINGO1, KLHL35, CDCA7L, ARMH1, ACBD6, TREX1, EEPD1, SRFBP1, RAPGEF3, MACIR, KAT6B, GTF3C2, XYLB,
STARD9, SRM, PEX5, SUV39H2, PHF20, IGSF9, CCDC6, C1QBP, NUP35, NTMT1, MYBBP1A, KRTAP4-11, CNPY2, ASAH1, UBE2L5, PMVK, NUDT18, NOP14, GRK4, ABCA1, ZNF319, USP6NL, USB1, MRO, DSC2,
PPRC1, KMT2D, THAP5, KPNA3, JAG1, DNAJB9, DENND4B, CENPM, TSPAN4, TRIM44, MPND, ERCC6, CCDC126, KBTBD8, EEF2K, DEPTOR, YARS1, TRPM7, SELENOS, S100PBP, RPSA, RNMT, PPP1R3E, HLA-C, MIMS1,
CELSR3, TSHR, SLBP, PKNOX1, FAM156B, FAM156A, DUSP14, DENND2B, RBM12, NPL, ENOX1, ELL, CPNE1, ZNF195, TYMP, SPATA2L, SIX4, SH3BP2, RIC1, POLE4, PODXL2, HES4, CANX, QTGAL, LAMP1,
EEF2KMT, CYP51A1, CCNYL1, BEGAIN, ASS1, NANP, JAKMIP3, HSD11B2, GDI2, FBH1, ANKRD16, AGPAT5, TIGD2, STMN1, RBM15, MICAL1, ARRB1, TBC1D13, SLC25A22, RPF2, JAKMIP1, ILF3, FKBP5, EIF3A, CITED2,
B4GALT1, AKTIP, ADGRA3, VMP1, TIMM13, SLC43A2, SIRT2, RABEPK, PTRH2, PRKAR1B, NFKBIB, KRTAP12-2, ITFG2, GNAT2, AMPD2, ZBTB10, SLC25A33, SEC24D, PIMREG, GNB4, ERO1A, EIF3E, DNAJC5, ASPH, SNX5,
SLC2A13, KRTAP4-6, CLUH, CAMTA1, SCARB1, RAB3A, PPP1R13L, POLR1G, PNMA6A, NDUFAF4, KRTAP10-3, KRTAP10-1, KLHL32, HPF1, DOK7, ZBTB8A, TSNARE1, RMND1, PFN2, ORAI2, MNX1, MCCC1, GIPC1, GAS2L3, CCDC9,
AXIN2, DCPH1, P3H2, GLYATL1, ERICH6, CSNK1E, CIAO3, CCDC187, SMG1, SLC19A1, KIF6, IL17RB, FBXL13, CHDH, ARMC10, ZNF408, SMPDL3B, SDF4, MLXIP, KRTAP10-7, KLF15, B3GALT6, ARHGAP1, UTP18, UTP11,
RCBTB1, MBTD1, DNAJB5, CPD, ARRB2, AK4, ACAT1, SLC35C1, SHISA5, PRLH, IKZF3, CCDC24, ZNF558, RWDD3, DUS3L, DIXDC1, CKMT1A, CHAMP1, TMEM38A, TMEM132E, SMIM7, PDE12, NETO2, MON1A, LRRC3,
IRX4, IGF2BP3, GPC6, ARHGEF35, ANP32E, TANC2, SPRING1, RNFT2, NMRAL1, MTFP1, MAX, HMOX2, DCAF1, CRIM1, C1orf53, AMDHD2, WDR35, TATDN1, PTPRF, NLGN1, NDUFB9, LGI2, GNPNAT1, NOPCHAP1, TBC1D15,
STX4, SFT2D2, NMT2, ECT2, COA7, AIG1, ADNP2, ACY3, PRKAR2A, PARP11, KCNAB2, HPCAL1, B3GAT3, TM2D3, TBC1D2, TARS3, PMEL, PFKM, JPH1, FPGS, DCBLD1, CDK2, TMEM14C, COQ8A, TSC1,
TNPO2, TMPPE, MACROD2, GLB1, GFI1B, FOXN3, CADPS2, ZNF341, VPS13C, SPART, SLC25A36, RREB1, RAB11FIP1, PRELID3A, INPP5A, GSR, EIF4H, VDAC1, SURF6, SMARCA2, OSBP2, KSR2, ABCC4, TTYH3, REXO2,
HNRNPDL, HDGFL2, ENOPH1, EIF2AK4, UBFD1, SNX32, HEMK2, KRTAP10-11, EARS2, RHBDD1, LIN54, IRS1, FXN, CCDC107, ASCL2, SFXN4, OSGEP, LARP4, GLIPR1L2, CEP152, CAPN7, ASPSCR1, APEX1, TRAPPC2L, SEMA4B,
RAB11FIP2, PKD1, NAGLU, JAG2, GALNS, BORCS6, BCAT1, PTPRG, PTP4A3, PMEPA1, PIM3, ALDH4A1, HS3ST1, HOGA1, GPHN, IFT38, AUTS2, YBX1, TPP2, TOR3A, RUBCN, KRTAP10-6, FBXO5, CYB5R3, SFMBT1
